GO term: clathrin light chain binding
Species: Candida dubliniensis CD36
Database: Gene Ontology annotations
Description: Binding to a clathrin light chain.
Identifier: GO:0032051
Parent terms: is a clathrin binding
Aspect: molecular function
Evidence codes: IEA electronic annotation

Genes annotated directly (1):
- CHC1 (clathrin heavy chain): enables, IEA
